# prolonged HV interval

Organism: Mus musculus
Source: Mouse Genome Informatics, Mammalian Phenotype annotations of single-gene genotypes

increase in the length of time from the initial deflection of the His bundle (H) potential and the onset of ventricular activity

Genes whose perturbation gives this phenotype (3):
- Cap2 (cyclase associated actin cytoskeleton regulatory protein 2): Cap2<tm1a(EUCOMM)Wtsi>/Cap2<tm1a(EUCOMM)Wtsi> PMID:26616005
- Des (desmin): Des<tm1.1Ccrs>/Des<tm1.1Ccrs> PMID:25394388; Des<tm1.1Ccrs>/Des<+> PMID:25394388
- Hopx (HOP homeobox): Hopx<tm1.1Joe>/Hopx<tm1.1Joe> PMID:15790958

Identifier: MP:0010553
Synonyms: prolonged H-V interval
Parent terms: is a abnormal HV interval
